Organism: Mus musculus
Source: miEAA, miRTarBase mature

microRNAs (10):
mmu-miR-329-3p, mmu-miR-344d-3p, mmu-miR-344e-3p, mmu-miR-362-3p, mmu-miR-410-3p, mmu-miR-466f-3p, mmu-miR-466i-3p, mmu-miR-466l-3p, mmu-miR-467f, mmu-miR-669f-3p

microRNA set: Ugt2b35
